Laticauda laticaudata: curated Gene Ontology annotations
Source: UniProt-GOA
Evidence codes: EXP inferred from experiment

extracellular region (cellular component, GO:0005576)
- P10460 (Short neurotoxin C): located in, EXP PMID:3955004
